Gene set: PRDM16
Species: Homo sapiens
Database: Harmonizome dataset ChEA Transcription Factor Targets
Description: PR domain containing 16. The reciprocal translocation t(1;3)(p36;q21) occurs in a subset of myelodysplastic syndrome (MDS) and acute myeloid leukemia (AML). This gene is located near the 1p36.3 breakpoint and has been shown to be specifically expressed in the t(1:3)(p36,q21)-positive MDS/AML. The protein encoded by this gene is a zinc finger transcription factor and contains an N-terminal PR domain. The translocation results in the overexpression of a truncated version of this protein that lacks the PR domain, which may play an important role in the pathogenesis of MDS and AML. Alternatively spliced transcript variants encoding distinct isoforms have been reported. [provided by RefSeq, Jul 2008] (NCBI Entrez Gene Database, 63976)
Link: http://www.ncbi.nlm.nih.gov/gene/63976
Set type: transcription factor
Association: target gene-transcription factor associations from low-throughput or high-throughput transcription factor functional studies
Measurement: association by data aggregation

Genes (117):
- ACSM1 (acyl-CoA synthetase medium chain family member 1)
- ADAM12 (ADAM metallopeptidase domain 12)
- ADAMTSL1 (ADAMTS like 1)
- ADD3 (adducin 3)
- AHDC1 (AT-hook DNA binding motif containing 1)
- ASB15 (ankyrin repeat and SOCS box containing 15)
- ASPSCR1 (ASPSCR1 tether for SLC2A4, UBX domain containing)
- ASXL1 (ASXL transcriptional regulator 1)
- AXDND1 (axonemal dynein light chain domain containing 1)
- BAG1 (BAG cochaperone 1)
- BCL2L10 (BCL2 like 10)
- C1orf115 (chromosome 1 open reading frame 115)
- C1RL (complement C1r subcomponent like)
- CACNB4 (calcium voltage-gated channel auxiliary subunit beta 4)
- CAMK1D (calcium/calmodulin dependent protein kinase ID)
- CCDC148 (coiled-coil domain containing 148)
- CCDC159 (coiled-coil domain containing 159)
- CCDC6 (coiled-coil domain containing 6)
- CCDC91 (coiled-coil domain containing 91)
- CEP78 (centrosomal protein 78)
- CHIT1 (chitinase 1)
- CHN1 (chimerin 1)
- CREB3L2 (cAMP responsive element binding protein 3 like 2)
- CSNK1G1 (casein kinase 1 gamma 1)
- CTCF (CCCTC-binding factor)
- CTNNAL1 (catenin alpha like 1)
- CWC22 (CWC22 spliceosome associated protein)
- CYGB (cytoglobin)
- DAB2IP (DAB2 interacting protein)
- DAZAP2 (DAZ associated protein 2)
- DCDC2 (doublecortin domain containing 2)
- DIS3L2 (DIS3 like 3'-5' exoribonuclease 2)
- DNMT3A (DNA methyltransferase 3 alpha)
- DPP6 (dipeptidyl peptidase like 6)
- DYNLRB1 (dynein light chain roadblock-type 1)
- EIF3J (eukaryotic translation initiation factor 3 subunit J)
- EPC1 (enhancer of polycomb 1)
- FAM53A (family with sequence similarity 53 member A)
- FAM53B (family with sequence similarity 53 member B)
- FHIT (fragile histidine triad diadenosine triphosphatase)
- FKBP15 (FKBP prolyl isomerase family member 15)
- GALNT6 (polypeptide N-acetylgalactosaminyltransferase 6)
- GLB1L (galactosidase beta 1 like)
- HACD2 (3-hydroxyacyl-CoA dehydratase 2)
- HSP90B1 (heat shock protein 90 beta family member 1)
- IFT80 (intraflagellar transport 80)
- IL1RAPL2 (interleukin 1 receptor accessory protein like 2)
- ITGA9 (integrin subunit alpha 9)
- KDR (kinase insert domain receptor)
- KHK (ketohexokinase)
- KIF15 (kinesin family member 15)
- LHPP (phospholysine phosphohistidine inorganic pyrophosphate phosphatase)
- LONRF1 (LON peptidase N-terminal domain and ring finger 1)
- LRRC2 (leucine rich repeat containing 2)
- LRRC7 (leucine rich repeat containing 7)
- LTBP4 (latent transforming growth factor beta binding protein 4)
- MAD1L1 (mitotic arrest deficient 1 like 1)
- MAPRE3 (microtubule associated protein RP/EB family member 3)
- MBNL2 (muscleblind like splicing regulator 2)
- MCM10 (minichromosome maintenance 10 replication initiation factor)
- MCTP1 (multiple C2 and transmembrane domain containing 1)
- METTL15 (methyltransferase 15, mitochondrial 12S rRNA N4-cytidine)
- MIGA2 (mitoguardin 2)
- MTR (5-methyltetrahydrofolate-homocysteine methyltransferase)
- MYB (MYB proto-oncogene, transcription factor)
- MYCBPAP (MYCBP associated protein)
- NALCN (sodium leak channel, non-selective)
- NEK11 (NIMA related kinase 11)
- NFX1 (nuclear transcription factor, X-box binding 1)
- NPAS2 (neuronal PAS domain protein 2)
- NPAT (nuclear protein, coactivator of histone transcription)
- NR3C1 (nuclear receptor subfamily 3 group C member 1)
- NUCLEOLIN (nucleolin multifunctional protein)
- OFCC1 (orofacial cleft 1 candidate 1 (pseudogene))
- OSBPL1A (oxysterol binding protein like 1A)
- PCCB (propionyl-CoA carboxylase subunit beta)
- PDIA5 (protein disulfide isomerase family A member 5)
- PGM5 (phosphoglucomutase 5)
- PHC3 (polyhomeotic homolog 3)
- PHETA2 (PH domain containing endocytic trafficking adaptor 2)
- PIGR (polymeric immunoglobulin receptor)
- PSMD14 (proteasome 26S subunit, non-ATPase 14)
- PTAR1 (protein prenyltransferase alpha subunit repeat containing 1)
- PYCR3 (pyrroline-5-carboxylate reductase 3)
- RAB11FIP3 (RAB11 family interacting protein 3)
- ROBO2 (roundabout guidance receptor 2)
- RTEL1 (regulator of telomere elongation helicase 1)
- RYR1 (ryanodine receptor 1)
- SARNP (SAP domain containing ribonucleoprotein)
- SF3A3 (splicing factor 3a subunit 3)
- SLC25A12 (solute carrier family 25 member 12)
- SLC2A9 (solute carrier family 2 member 9)
- SLC30A8 (solute carrier family 30 member 8)
- SLC9C1 (solute carrier family 9 member C1)
- SLMAP (sarcolemma associated protein)
- SNHG14 (small nucleolar RNA host gene 14)
- SNORD82 (small nucleolar RNA, C/D box 82)
- SORCS1 (sortilin related VPS10 domain containing receptor 1)
- SPAG6 (sperm associated antigen 6)
- STAMBPL1 (STAM binding protein like 1)
- SUGCT (succinyl-CoA:glutarate-CoA transferase)
- SYT9 (synaptotagmin 9)
- TENM4 (teneurin transmembrane protein 4)
- TFAP4 (transcription factor AP-4)
- TIA1 (TIA1 cytotoxic granule associated RNA binding protein)
- TMED10 (transmembrane p24 trafficking protein 10)
- TOMM70 (translocase of outer mitochondrial membrane 70)
- TPD52L1 (TPD52 like 1)
- TRAPPC9 (trafficking protein particle complex subunit 9)
- TRHDE (thyrotropin releasing hormone degrading enzyme)
- TRIO (trio Rho guanine nucleotide exchange factor)
- TSC22D1 (TSC22 domain family member 1)
- TSSK1B (testis specific serine kinase 1B)
- TXNRD3 (thioredoxin reductase 3)
- UBE2F (ubiquitin conjugating enzyme E2 F (putative))
- UPF2 (UPF2 regulator of nonsense mediated mRNA decay)
- ZNF423 (zinc finger protein 423)
